FBLN2 (Homo sapiens): relations recorded in curated interaction databases

FBLN2 interacts with ACAN (BioGRID/HPRD) [PMID 11038354]; ARIH1 (BioGRID) [PMID 33961781]; ATN1 (IntAct/BioGRID/HPRD) [PMID 16713569]; BCAN (BioGRID/HPRD) [PMID 11038354]; COL18A1 (HPRD) [PMID 10544250]; COL4A1 (HPRD) [PMID 7500359]; COL4A2 (HPRD) [PMID 7500359]; COL4A3 (HPRD) [PMID 7500359]; COL4A4 (HPRD) [PMID 7500359]; COL4A5 (HPRD) [PMID 7500359]; COL4A6 (HPRD) [PMID 7500359]; COL8A1 (IntAct/BioGRID) [PMID 32296183]; CXCL5 (BioGRID) [PMID 33961781]; DEFB136 (BioGRID) [PMID 33961781]; EFEMP1 (BioGRID) [PMID 33961781]; ELN (BioGRID/HPRD) [PMID 10544250]; ERCC6 (BioGRID) [PMID 31722399]; FBN1 (BIND/BioGRID/HPRD) [PMID 8702639]; FBXO21 (BioGRID) [PMID 33961781]; FBXW5 (IntAct/BioGRID) [PMID 32296183]; FN1 (BioGRID/HPRD) [PMID 7500359, 10848816]; HOXA1 (IntAct/BioGRID) [PMID 21653829]; HSD3B7 (IntAct/BioGRID) [PMID 32296183]; HSPG2 (BioGRID/HPRD) [PMID 7500359, 9431988, 11493006]; ITGB3 (HPRD) [PMID 10848816].
FBLN2 interacts with JOSD1 (IntAct/BioGRID) [PMID 32296183]; LAMA1 (BioGRID/HPRD) [PMID 9006922, 10934193]; LAMA5 (BioGRID/HPRD) [PMID 9006922]; LAMC2 (HPRD) [PMID 11733994]; LCE3D (IntAct/BioGRID) [PMID 32296183]; LTBP1 (BioGRID) [PMID 33961781]; NID1 (BioGRID/HPRD) [PMID 7500359, 11493006, 33961781]; NUFIP2 (IntAct/BioGRID) [PMID 21653829]; NUP43 (BioGRID) [PMID 26912792]; OTX1 (IntAct/BioGRID) [PMID 32296183]; PCBP3 (BioGRID) [PMID 33961781]; PRELP (BioGRID/HPRD) [PMID 11847210]; RPS27A (BioGRID) [PMID 33961781]; RSAD1 (BioGRID) [PMID 33961781]; TFAP2C (IntAct) [PMID 24835590]; TNKS2 (IntAct) [PMID 12080061]; TUBB1 (BioGRID) [PMID 33961781]; UBA52 (BioGRID) [PMID 33961781]; UBB (BioGRID) [PMID 33961781]; UBC (BioGRID) [PMID 33961781]; VCAN (BioGRID/HPRD) [PMID 11038354]; VWDE (BioGRID) [PMID 33961781]; ZNF101 (BioGRID) [PMID 33961781]; ZNF142 (BioGRID) [PMID 33961781]; ZNF235 (BioGRID) [PMID 33961781].
FBLN2 interacts with ZNF316 (BioGRID) [PMID 33961781]; ZNF324 (BioGRID) [PMID 33961781]; ZNF358 (BioGRID) [PMID 33961781]; ZNF408 (BioGRID) [PMID 15231747]; ZNF414 (IntAct/BioGRID) [PMID 32296183]; ZNF594 (BioGRID) [PMID 33961781]; ZNF627 (BioGRID) [PMID 33961781]; ZNF628 (BioGRID) [PMID 33961781]; ZNF664 (BioGRID) [PMID 33961781]; ZNF696 (BioGRID) [PMID 33961781]; ZNF709 (BioGRID) [PMID 33961781]; ZNF768 (BioGRID) [PMID 33961781]; ZNF77 (BioGRID) [PMID 33961781]; ZNF8 (BioGRID) [PMID 33961781]; ZNF865 (BioGRID) [PMID 33961781]; ZSCAN21 (BioGRID) [PMID 33961781]; ZYX (IntAct) [PMID 11423549].
FBLN2 is in a complex with ELN (CORUM) [PMID 17255108]; FBN1 (CORUM) [PMID 17255108].